# GATA2-20887958-HPC-7-MOUSE

Organism: Mus musculus (genes given as human orthologs)
Source: Harmonizome dataset ChEA Transcription Factor Binding Site Profiles
Set type: transcription factor binding site profile
Association: gene-transcription factor binding site profile associations from low-throughput or high-throughput transcription factor functional studies
Measurement: association by data aggregation

Genes (1583):
CCL7, FKBP15, FAM219A, PLA2G15, RREB1, GARIN4, RAB12, SGCB, GTF2B, HAGH, ZHX2, LY75, INKA1, GALNT2, PAQR7, RNF152, SRRM1, IMP4, NHLH2, ABHD2, SNAP47, PRR18, CMAS, EPHB2, BRME1,
FNDC5, EFCC1, MRPL53, DGKQ, HNRNPLL, TAF5L, SPI1, EPHA1, DLL1, BOK, ADAMTSL5, SPESP1, ATP13A2, LRRC25, DCUN1D2, NEAT1, PIP4K2C, MAPK13, CARS1, HSD11B1, TSPAN2, CDKN1A, GRIP2, C1orf116, FKBP5,
RAB38, PRKAG3, GCNT4, SBK2, PFN3, NOTCH4, ADM2, SWI5, PLEKHM3, HEG1, SEPTIN9, PRKAR1A, BTBD17, RTN4RL1, ADPGK, MICALL2, PHETA2, SCUBE1, BFSP1, AKAP8L, SMTNL2, EHBP1, RARG, ENTPD3, CCT6B,
LMF1, TBC1D1, PALM2AKAP2, ZFP64, MBLAC1, UBL4B, IL1R2, REC8, DEFB128, SLC12A1, DNAAF9, PHF20L1, CDC50B, ATP10A, USP40, FNDC8, CRYGN, RAPGEF3, ERG28, DYRK3, ITGA2, GSN, TMEM184A, MCF2L, CAB39,
ANKRD27, DOCK8, P2RX7, EIF4H, STIP1, DAB2IP, USP25, INSIG1, SEC22C, SEC14L2, DPP9, TOGARAM2, CRYAA, MAPKAPK2, CFAP206, PAX6, CPB1, RABEP2, PIK3IP1, MAPK8, PKNOX1, ZNF655, CCDC27, CIZ1, GRIK1,
FURIN, PRSS8, DIRAS1, SMC3, B3GALT6, CLEC16A, SSBP3, KMT5B, TMEM135, TWF2, COPZ1, NAXD, WDR46, FOXA1, HSPA5, CLINT1, RAMP1, PKIG, UBXN2A, MFAP4, CREG1, STRC, ALDH16A1, MEP1A, ITGB7,
B3GNT2, LSMEM1, TBCB, RBM12, LRATD2, HS6ST3, DDX18, ELK1, PML, MANBAL, UROS, PPP2CB, TGM6, PIGP, ZNF652, TMEM233, ZFYVE19, H1-5, NWD1, SEZ6L, DIAPH3, GGCT, FOXC2, RASGRP4, MAP3K5,
ASIC1, OPN3, ERRFI1, GFOD1, SNRPD3, ERMN, SCRIB, TCIM, SLC32A1, CD19, HLA-DQA1, GNB2, BCDIN3D, OR52D1, ALG5, SLC26A8, VASH1, SOST, MBNL1, TMEM201, DTYMK, ISLR2, STKLD1, CD300LF, TRIP6,
SNHG10, CXCL5, ELMOD2, IDH1, TSPAN4, ZNF414, PMEPA1, KLHL24, ATP2A3, MIR486-1, DKKL1, LYZL4, SFXN3, ANTXR2, EGR2, GMEB1, ZFP36L2, PIK3CA, PPCDC, STARD6, KDM3B, FZD7, SOAT2, RPE, CAPZA2,
MIR142, IFT20, LPAR5, CA9, RNF224, TTC1, SLC17A2, SEPHS2, IL1R1, CLIC1, CERS2, WNK4, RGS1, DRC11, GRHPR, CREB3L1, NSUN3, DENND11, PARL, PIP5K1A, MAVS, IGSF8, DNAJB8, FNBP1, TINAGL1,
TNS1, HAVCR2, BAHCC1, SSH1, TPST2, RAB27A, IRF6, TGFB1, MIR143, TLE3, RAB7B, ACSM5, ADGRE1, PDE4D, STARD8, JAK1, ABCE1, GARIN1B, HDGF, MRPL18, TBCEL, MGAT4A, AIRN, ABLIM3, HNRNPK,
USP48, PHF21B, KIAA0513, SWT1, TSPAN10, KCNJ2, IER2, DLGAP1, TUBA8, ARPC2, MED13L, MITF, TAFA3, OPTC, FBXO36, PHF12, ANP32B, STIL, GLO1, NPW, PLA2G2E, MAP3K14, SNRNP25, STARD10, OIT3,
MIR491, MYL9, RUBCNL, TNRC6A, TREML1, SAMD14, KDM4B, OR4E2, ATP1B3, TUBB4A, DDX39B, ARAP1, CCDC74A, PADI1, SLC4A8, PLPBP, CABCOCO1, SLC29A4, RAB11B, SLA2, METTL24, HCFC2, TTC9B, GRK1, KCNC1,
SGCA, ZFPM1, APOL6, CD28, TAB3, GALNT18, SAMTOR, TRERF1, PDGFB, TRMT44, RNF125, CHMP4C, SARS2, CD274, CD48, MAEL, MTVR2, CYREN, ART4, PKD2, HGFAC, CCRL2, PHLDA3, SPPL2A, AP3B1,
PLCD1, SOX4, HMGN1, FABP12, DIMT1, PRCP, CBX2, TAAR1, NQO1, NSMCE1, COG6, MAMDC2, RNF166, DLD, ST7, SSPOP, TXNIP, ANKH, TBXT, DUSP4, MUC13, SREBF2, UPP1, CPNE7, DBNL,
TGM4, RAMP3, CCDC158, TBC1D22B, C1QA, CUEDC1, TRPC3, VIT, ANKRD36, RD3, SCGB1A1, COTL1, DOK2, CDC14A, RASSF6, DTX2, PON1, IRF9, ALAD, ORM1, GCNT2, BTNL9, MRPL28, FBP1, GIN1,
ANKRD13A, TPM1, ADGRA1, NUPR1, NDC80, AIP, NTN3, MAP3K2, PDE8B, TRRAP, ETS2, HACE1, LY6G5C, PRDX3, DUSP29, DLX4, TOMM22, PDGFRB, HLA-DOA, EDEM1, SEC11A, DDR1, FAM149B1, ZCCHC4, PAX2,
INO80C, BRD2, MAP3K21, RHEBL1, CHRDL2, PCDHB15, FFAR2, CLEC4G, TSPO2, TOMM20L, RIPOR3, TINAG, HIF3A, MYLK4, ZDHHC24, DUSP2, TSPAN32, WIPI2, SUMF2, AFF4, IGFBP4, CCL17, PSMD7, OGT, HOXC8,
MAP4K4, MAPK14, STX1B, CXXC5, USP21, ARV1, TSPOAP1, C1orf21, TARS3, TMCC3, PLSCR2, TNFRSF1A, ETHE1, DCTN6, RPS9, SDCCAG8, BTBD9, NEURL3, C8orf58, PGP, AUH, SCD5, MRPL1, CTR9, GPR183,
ZFP3, RICTOR, CDC26, MIRLET7I, CHST10, EYA2, PUS7L, MLYCD, EHD2, SLC30A10, ARSA, FAM110A, SLC35D4, CEBPE, CALR, PCDHGC4, KIAA0232, DDX19A, STUM, PLCG1, S1PR1, TMEM9, ITPR2, SLC45A3, RASSF8,
CHAC1, HLX, SOX5, BKGD, CHMP6, UMODL1, MAP3K6, NFASC, HES1, P2RY14, VPS50, FAM234B, CD164, CEP170, CRYBG1, TRAPPC2L, NR1H4, UBALD1, ITSN1, NFATC1, SKIC2, HOMER3, SYNJ2BP, ZBTB34, MYH3,
RASAL1, CREG2, MCRS1, TAB1, DUSP1, IL34, SH2D3C, KCNE3, PAK2, RUMY1, DNASE1, EML1, NEK8, CCNF, C2, UTP15, EMP1, MON1B, NR2C1, GNA11, ALPK3, HNRNPH3, ADAMTS4, ITGA5, GART,
SHKBP1, OTUD5, TMEM143, PPP2R5A, PPP1R16A, SLC11A1, CAMSAP2, CEP89, H1-4, AXIN1, NDUFS2, PEDS1, RBL2, LPO, SVEP1, SLC44A4, JAG2, B3GALT5, CCSAP, FCMR, SNW1, CNOT11, PAK4, GPA33, GAB1,
UGGT1, KRT80, CENPN, RTN4RL2, GATA2, TTK, CHD9, HMGA2, DENND2C, MIR128-2, FHL2, VPS37B, FNBP1L, GPR137B, SEMA4F, HSPB8, ADSS1, ATOSB, PLCB4, RDH8, CRB1, NAGLU, CCL5, ARAP3, CTDSP1,
KRT18, UBA7, ZNF697, ARHGAP28, SLC30A1, CCND3, ORAI1, SHANK3, SMG9, FZD4, NFYA, ESRRB, PLA1A, S1PR2, WNT3A, SLC2A6, BEST1, GORAB, AQP7, NCOA4, GSTT1, IFITM5, EPGN, SLC23A2, ORMDL3,
MYL4, RHOG, VMAC, INKA2, SMIM11, ZFAND3, MRPS18A, TMEM114, CD81, SPATC1L, ZNF207, KCNH4, DNAJC16, C6orf141, INTS9, NEU1, KMO, TBC1D24, PROKR1, TAF8, CACNA1S, MROH2A, LRRFIP2, KCNN4, CCT8,
HBQ1, ALOX5AP, UOX, DDHD2, CARS2, SPNS2, AKAP3, UBALD2, TACR3, TNFSF14, PPM1A, PTGS1, POLR2E, MLXIPL, PRIMPOL, ANGEL2, CDC123, PTPN7, DRC4, RSPH1, SLC10A5, CD4, AP5Z1, ZNF202, CPT1B,
ATF3, SERGEF, B9D2, CCDC12, LHFPL4, CAGE1, PARP16, TMEM116, H2BP2, GCG, MRTFA, COPS4, BBX, RETSAT, MOBP, OTOS, MIR203A, HYDIN, CLEC1A, BCAS1, KPNA1, IL40, OVOL2, SLC48A1, STAT4,
GFRA1, DNAJA3, IL10RA, EGLN3, GPAT3, TUBG2, TMED4, DNTT, ADAT1, DCPS, ZNF609, LCMT1, PAK6, GPR45, ESYT1, CD164L2, PHC2, LGALS1, TFR2, TMEM119, NFYB, SLC26A5, CIC, POU6F1, DNM3OS,
SLC2A12, GRM4, METTL8, CRADD, GPNMB, GABPB2, NOVA2, NMNAT2, ADRA2A, CCR3, KCTD17, GIMAP6, GRAMD4, SH3GLB2, GP9, LRFN2, TFEB, VOPP1, DSP, TMEM151B, CEP70, TAOK3, ZCCHC14, CENPU, TLR9,
PGLS, WFDC12, DMAC1, DHRS3, CREBBP, KCNMB1, URM1, CRB2, CAND2, PF4, ADPRHL1, MCPH1, SCN1B, MCCC2, CDAN1, WNT6, SLC15A2, SAP130, SLC16A10, ZDHHC2, PRICKLE3, F3, ALDH7A1, MOB1B, CELA1,
MTO1, PIM1, SGIP1, MRPS31, PDGFRL, FILIP1, VWA5B1, P4HA2, GRM6, STK11, SNRPC, CORO2B, MIR802, SEMA3F, RABEPK, ATL2, MYRFL, KLHDC8A, PHLDB3, IFFO1, MIXL1, C3AR1, ICAM2, GPR132, CDC37,
IL13, ELOVL3, ETNK1, TMEM183A, CTSS, STX1A, NAA16, GTF2H4, CDK15, RASA1, SGF29, KCNJ15, CBFA2T3, COL19A1, TBC1D9B, VARS1, ARHGAP15, GFPT1, NIPAL3, ARF3, KPTN, RPS27, COA5, NCAM1, WDR13,
E2F1, ANKMY2, COL5A1, LPIN2, PUS7, WBP2, PDCL3, LTV1, RNF138, COX19, MXI1, FZD2, CHRNA4, SLC12A3, SEMA4D, GBX1, PDSS1, MSRB3, CNKSR1, PLEKHA4, MRPL14, TPM4, XKR7, PNRC1, SOCS5,
CSF2RBP1, KCTD13, PDCD1, HOXC12, FFAR3, EFNB2, KLK10, ACSF3, MNAT1, RBP2, GRP, ASB17, PI16, THSD1, SREK1IP1, FBXL2, TMEM198, FCER2, STRBP, VCF1, OTOG, HLA-DMA, ABO, LAPTM5, TUBA1C,
SERPINB2, NALF1, PRELID3B, GUCY2C, IRAK3, FRAS1, SYNC, BCL3, PTGER3, TMEM273, CAMK1, IFNAR2, FOXD4, GNPTAB, NT5C3A, SS18L2, HINT1, AARS2, RAB20, MAP2K6, GASK1A, TMEM247, NUDT7, ATP8A2, DGLUCY,
CWC27, GAREM2, SLC36A2, TMEM64, GRB2, ACAP3, RCOR1, OR4D11, BRINP1, FAM117A, MIR128-1, CHEK1, RSPH6A, RPL14, SNX14, FCGR2A, GPN3, ZAP70, TP53BP2, F11R, PRTG, ELL2, TRIM7, MIR219A2, SBF1,
GRAP2, IQCF3, VAMP8, AGPS, ABCG2, TMPRSS7, MIMS1, INPP5D, SCRN2, CD244, SP7, RAB11FIP3, RTCA, HES2, HSPA1A, KCTD10, TBX21, ING1, ANKRD61, HAAO, RETN, EAF1, ADD3, RALB, PIGL,
ZBTB3, RBM27, SLC37A1, WIPF2, IL9R, PPIF, CCDC172, BNC1, PDE10A, SNORA16A, BCL9, TPCN1, UNC13A, GLYCTK, IL1B, ALDH1L1, P3H3, RPP25, LAT, CATSPERD, SYTL1, DCAF6, ETV3, NUDT16L1, ZRSR2P1,
RFC5, CRACDL, PAN3, NEDD4, CABP7, CILK1, GMFG, STAT5A, ZNF213, ARL9, ASB1, AP1M1, XRCC6, PPM1G, CDK18, FPGS, DGKD, DOCK5, SLC6A12, PMP22, ACOT4, GATA1, C19orf38, JAML, CX3CR1,
CYP4F22, DDIT4, ADAMTSL2, SAPCD1, RNF130, PNPLA5, BAK1, LDLRAD1, CABLES2, GTF2IRD2, UGT1A5, MIR874, ADGRL1, TSEN2, ARHGAP23, FSTL1, TMOD2, GP1BA, CDKN1B, UQCR10, CEP57L1, RNF17, TMCO1, SLC41A3, PPP1R12A,
POPDC2, SLC35B4, FAM204A, ARRB1, TRAM2, STK25, NRGN, LRRD1, ADAM18, KBTBD7, DEGS1, CDC42EP2, UQCRC2, RHAG, APOE, FAM107B, PSMA1, ARHGDIB, HJURP, PDZK1IP1, BASP1, DNAJB2, MSH4, SHE, CCL1,
IKZF1, GPR171, CASP9, MOB3A, ZBTB16, CLIC4, TNIP3, STAT3, LTA, DUSP12, AKAP5, CIPC, COG1, PKM, GPLD1, PLXNB3, PRNP, GRB10, FAM181B, UFSP1, SPTSSA, ACBD3, LEFTY1, ENG, PROCR,
DAPK1, HRH2, ANKRD9, SERP2, RNF216, SERPINB12, PTGIR, ATP1A3, MIR146B, KIF21B, USP6NL, SMIM5, DSTN, SIPA1L1, CNN2, PICALM, GCHFR, ABCG5, TREM1, BRF2, ISCA2, RPS6KA2, WSCD2, BTG2, NOCT,
FGF7, TBC1D30, TWSG1, GPR174, TSG101, SLC18A2, LYSET, STEAP3, TNF, ABAT, ATP1B1, RXRA, HIVEP1, LGI4, SLC35C1, E2F2, KATNAL2, TLCD4, CPNE5, ALKBH2, S100A4, ARL6IP5, MED10, CREB3, TMEM217,
GEMIN8, NCF2, SERPING1, ARHGAP40, FSAF1, CARD14, FKBP3, STK40, ARHGAP27, POFUT3, SLC17A4, PMPCB, TGFBR3, PPA2, TMCC2, BEGAIN, CCDC9, OLIG3, GPR108, MBOAT4, CISH, TCF3, NBL1, ST3GAL2, BNIP5,
ICA1, NMNAT3, SERPIND1, TFAP2D, PLA2G1B, C1orf210, DOHH, ITM2C, SPTBN2, TUBA4A, IER5L, RABL6, TNNI3, SCYL2, KIF6, NGFR, BMAL2, AMZ2, CERS6, SPRED1, COLQ, PCID2, TLL1, TRIM24, CD34,
COX5B, LPXN, TMSB4X, ZNF839, SMIM15, LY6G6F, ARHGEF33, CCDC93, POLE, ADGRE4P, LPCAT2, BLM, SUSD1, GPATCH8, BRCA1, MYO18A, MYO18B, CD84, STAT6, TREML4, LOC102723903, MPO, UBE3B, PSMD13, GRHL2,
MTTP, CERCAM, CLEC6A, IMPA2, ETFB, RABAC1, IL12A, AMMECR1L, CYP4X1, EIF5B, DAD1, TACC1, NR3C1, EZH1, RAD51C, CHEK2, WDR93, ZPBP2, RACGAP1, ARHGAP18, PPP1R9B, ENPP5, PALLD, RRP8, FZD3,
SLC22A3, IPPK, SH2B1, POLR3GL, IZUMO4, PTPRS, OBSCN, CRB3, SFT2D1, ZMYND8, SEC16B, TEN1, PDCD4, ACCSL, FOXS1, NUB1, WDR20, PCGF1, CEP68, TMEM237, RHOH, UBXN11, ADGRG1, HOXD8, VPS52,
MCFD2, MAN1B1, RSBN1L, NT5C2, LYL1, RALBP1, RAB17, ATP6V0A2, FES, HDGFL2, GPR25, SRM, IL4, MTF2, ATF6, F2RL2, TESPA1, TDRP, PGAM1, FBXO10, FAM20B, FASTKD2, CELF5, OR5AU1, ZBTB42,
SCAMP5, DLK1, HEXIM2, UBTD2, DEF8, ITPRIPL1, LYRM9, ADAMTS5, SUGP2, NT5DC3, GGT1, TXNRD2, TEX9, CFAP263, PLG, IRF8, LTC4S, PPP1R35, ARHGEF16, DDX39A, MCM3, FBLN1, C3orf38, ARHGEF7, DARS2,
SPCS3, SLC35F3, IL6R, RGL2, DDC, ZNF180, KDM1B, OASL, ATXN7, PTTG1IP, RGS2, CCDC50, TRIM15, PLAC8, PAFAH2, FANCC, F2R, CYTH2, ODF4, NOMO1, VWA7, ARMC9, SASH3, ADGRG3, HEXA,
CLDN14, MELK, CXCR2, PI4KA, MED20, CDC5L, CANX, DEF6, MED29, S1PR3, UQCC4, AUNIP, BCO1, SLX4, DLL4, CLDN10, PPP6R1, LRMDA, TMEM253, FRMD8, PITRM1, ITGAL, PLCB3, RFTN1, C12orf56,
GLYAT, CCR7, STX7, DEUP1, CD63, SV2C, BANP, SLAMF1, RAB4A, P2RX1, ABCC1, RTBDN, SPG21, SIK3, OTOP3, RHCG, PEX19, TOR1AIP2, CDHR4, TSGA10, ACOX2, TAP2, LGALS3, CHD1L, PKDCC,
RNFT1, TRAM1, BYSL, RASGRP2, NAAA, KAT5, ATF7, THAP12, GNL2, ADAM23, GID4, PHACTR2, PDE2A, AMZ1, SNORD93, SLC22A8, NFKBIL1, EPB41L2, ARPP21, MSANTD1, CDH5, OAS3, HCST, FBL, MPHOSPH6,
ELMO1, DEPDC1B, TBK1, CMTM8, MGST2, HMGXB4, NELFA, FUT4, MUM1, ACHE, PPIL1, RNF180, FADS1, MREG, SHLD1, WDTC1, SH3BGRL3, TAMM41, MIR199B, ANKRD49, HSPA1B, CFAP45, CDCP2, GNAQ, NMUR1,
GLIPR2, RBM43, GLP1R, HPS5, HSPA13, SEC14L3, RIPOR1, RIPOR2, DUSP5, TRPC2, PLCXD1, OR6K2, CSF2RB, CMAHP, GFI1B, DCAKD, CALCOCO1, BTBD16, FLT3LG, HHEX, SGSM1, ERBB2, ITGB3, KCND3, PRIM1,
MPHOSPH9, STMND1, ST8SIA1, PEX3, DNAJC11, ABCG1, PCNX2, PTGER2, RTKN, SETD4, MAS1, UBTD1, C1orf52, ASIC4, GNAZ, GAS2, TRAPPC9, ATAD5, HAP1, GHRL, RRH, RALGAPB, EDEM3, TREML2, ABCG4,
BRMS1L, SMAD5, PDC, SUFU, EEF1AKMT2, ENTREP3, LSM4, DNAJC28, R3HCC1L, TRIM26, SCFD2, PCDH12, PLEKHO2, HM13, SLC6A18, ADAP1, SORCS2, ATP1A2, EEIG2, IGF1R, BMS1, H2BC6, CDKN2D, UCN2, MAPK1,
BCL2L1, CLDN7, IFNGR2, EGFL7, TSPAN5, ILRUN, KLRK1, FZD9, MED8, IRF2BP2, HLA-E, PDCD1LG2, CAMKV, BST2, SNORA17A, RAB11FIP1, CNNM2, ACOD1, ZYX, UBOX5, SUSD6, F2RL3, FBXW8, CLEC4D, PRKRIP1,
RBFA, YPEL3, RNF19B, MYOM1, LCT, PLA2G5, GPR65, TIPE1, ABHD17B, SCN11A, CDC42EP1, SLC26A9, PDYN, MAPK10, XAB2, CGRRF1, CALR3, MAPKAPK3, GABPB1, GGTA1P, HS1BP3, ATP13A1, ZNF592, TBP, DPEP3,
NR1I3, NINJ1, BARHL2, RP9, PRDM11, TRAPPC5, PRSS33, NOD1, PLIN3, PLK4, SRCIN1, MTCL2, BMP8A, UBXN4, FKBP1A, IP6K3, PRORSD1P, LRRC49, PXYLP1, DYM, TBL2, TOX2, ARRDC5, TLL2, BIN3,
MAPK4, IL10, SHROOM3, TSHZ1, MLLT1, ZER1, ACP7, DSPP

Study: PMID:20887958
